Organism: Danio rerio
Source: Alliance of Genome Resources disease annotations
Evidence codes: IEA electronic annotation

Associated genes (1):
- usp45 (ubiquitin specific peptidase 45): implicated via orthology, IEA based on USP45 (Hsa), Usp45 (Mmu)

Disease: Leber congenital amaurosis 19
A Leber congenital amaurosis that has material basis in mutation in the USP45 gene on chromosome 6q16.
Identifier: DOID:0081169
Synonyms: LCA19
Parent terms: is a Leber congenital amaurosis
